Gene set: increased tidal volume
Species: Mus musculus (genes given as human orthologs)
Database: Harmonizome dataset MPO Gene-Phenotype Associations
Description: greater than the normal volume of air inspired or expired during each normal respiratory cycle (Mammalian Phenotype Ontology, MP_0005585)
Link: http://www.informatics.jax.org/searches/Phat.cgi?id=MP:0005585
Set type: phenotype
Association: gene-phenotype associations from phenotyping studies of knockout mice
Measurement: association by various assays depending on phenotype

Genes (8):
- CHRNB2 (cholinergic receptor nicotinic beta 2 subunit)
- DRD2 (dopamine receptor D2)
- EGLN1 (egl-9 family hypoxia inducible factor 1)
- PHOX2A (paired like homeobox 2A)
- HIF1AN (hypoxia inducible factor 1 subunit alpha inhibitor)
- NIPAL3 (NIPA like domain containing 3)
- NOS1 (nitric oxide synthase 1)
- ACHE (acetylcholinesterase (Yt blood group))
